GO term: neuropeptide processing
Species: Drosophila melanogaster
Database: Gene Ontology annotations
Description: Any protein maturation process achieved by the cleavage of a peptide bond or bonds within a neuropeptide precursor. Processing leads to the attainment of the full functional capacity of the neuropeptide.
Identifier: GO:0061837
Parent terms: is a signaling receptor ligand precursor processing
Aspect: biological process
Evidence codes: IMP mutant phenotype

Genes annotated directly (1):
- svr (silver): involved in, IMP PMID:31309630
